generalized epilepsy with febrile seizures plus
Homo sapiens, Alliance of Genome Resources disease annotations

An generalized epilepsy that is characterized by febrile seizures often with accessory afebrile generalized tonic-clonic seizures with childhood onset.

Identifier: DOID:0060170
Synonyms: GEFS+
Parent terms: is a Febrile Seizures; is a Idiopathic Generalized Epilepsy
Child terms with annotated genes: generalized epilepsy with febrile seizures plus 2 (10); generalized epilepsy with febrile seizures plus 10 (1); generalized epilepsy with febrile seizures plus 9 (1); generalized epilepsy with febrile seizures plus 1 (1)
Evidence codes: IAGP association of genotype and phenotype; IEA electronic annotation

Associated genes (14):
- SCN9A (sodium voltage-gated channel alpha subunit 9): implicated via orthology, IEA based on para (Dme)
- SCN1B (sodium voltage-gated channel beta subunit 1): implicated via orthology, IEA based on Scn1b (Mmu)
- SCN5A (sodium voltage-gated channel alpha subunit 5): implicated via orthology, IEA based on para (Dme)
- GABRG2 (gamma-aminobutyric acid type A receptor subunit gamma2): implicated via orthology, IEA based on Gabrg2 (Mmu)
- SLC32A1 (solute carrier family 32 member 1): implicated, IAGP
- SCN7A (sodium voltage-gated channel alpha subunit 7): implicated via orthology, IEA based on para (Dme)
- GABRD (gamma-aminobutyric acid type A receptor subunit delta): implicated, IAGP
- SCN10A (sodium voltage-gated channel alpha subunit 10): implicated via orthology, IEA based on para (Dme)
- SCN3A (sodium voltage-gated channel alpha subunit 3): implicated via orthology, IEA based on para (Dme)
- SCN4A (sodium voltage-gated channel alpha subunit 4): implicated via orthology, IEA based on para (Dme)
- SCN1A (sodium voltage-gated channel alpha subunit 1): implicated via orthology, IEA based on Scn1a (Mmu), para (Dme) | implicated, IAGP PMID:11823106
- SCN2A (sodium voltage-gated channel alpha subunit 2): implicated via orthology, IEA based on para (Dme)
- SCN8A (sodium voltage-gated channel alpha subunit 8): implicated via orthology, IEA based on para (Dme)
- SCN11A (sodium voltage-gated channel alpha subunit 11): implicated via orthology, IEA based on para (Dme)

Further genes annotated to more specific terms (2):
- STX1B (syntaxin 1B)
- HCN1 (hyperpolarization activated cyclic nucleotide gated potassium channel 1)
